Organism: Bos taurus
Source: Gene Ontology annotations
Aspect: molecular function
Evidence codes: IBA biological aspect of ancestor; IEA electronic annotation; IPI physical interaction; ISS sequence or structural similarity

Genes annotated directly (3):
- RASA1 (RAS p21 protein activator 1): enables, IEA; ISS
- RASIP1 (Ras interacting protein 1): enables, IBA; IEA
- SYP (synaptophysin): enables, IPI with DNM1 (occurs in chromaffin granule membrane) PMID:20702699

Genes annotated directly: enables, IEA (16):
- ARHGAP19
- RRAGD (Ras related GTP binding D)
- SPTBN1 (spectrin beta, non-erythrocytic 1)
- POU4F1 (POU class 4 homeobox 1)
- GNB1 (G protein subunit beta 1)
- MARCHF5 (membrane associated ring-CH-type finger 5)
- RRAGC (Ras related GTP binding C)
- AMBRA1 (autophagy and beclin 1 regulator 1)
- EPRS1 (glutamyl-prolyl-tRNA synthetase 1)
- FNBP1L (formin binding protein 1 like)
- PREB (prolactin regulatory element binding)
- ATG14 (autophagy related 14)
- LOC507930 (ras-related GTP-binding protein C-like)
- ULK1 (unc-51 like autophagy activating kinase 1)
- RRAGB (Ras related GTP binding B)
- GNB2 (G protein subunit beta 2)

Further genes annotated to more specific terms (188):
XPO5, GGA3, HPS4, GGA2, MTSS2, CHM, SYTL4, PKN2, ALS2CL, SYTL2, CYFIP1, TSC2, IPO5, TNFAIP1, TBC1D20, EXOC2, RGP1, GOLGA5, HPS6, RNF152, ECT2, SYTL5, CDC42EP5, RAB34, NCKAP1,
ARHGDIB, CDC42EP4, KPNB1, DEPDC5, RABGGTB, F6QEG6, PKN1, RABGGTA, IQGAP2, DIAPH3, RCC1, IQGAP1, RANGAP1, NXT1, RILP, ACAP2, DAAM1, INF2, EHD1, PAK2, XPOT, RIMS3, DENND1B, FGD1, DAAM2,
SYTL1, IPO4, RABGAP1, CYRIB, USP6NL, CDC42SE2, SORL1, RANGRF, ARHGEF2, ALS2, DIAPH2, XPO6, DGKI, ANKRD27, DOCK4, DENND1A, RCC2, OCRL, FMNL3, LRRK2, KIF3B, DNM1L, EVI5L, STRN3, RILPL1,
ROCK2, IFT20, NGFR, MICALL1, DOCK10, PLCE1, RALBP1, TNPO2, XPO4, A0A3Q1NGJ3, DVL2, RAB3GAP2, EVI5, RIMS2, RASSF1, SRGAP2, GIT1, RPH3AL, IQGAP3, MYO5A, TMEM127, NUTF2, XPO7, BICDL2, CCDC186,
IPO13, EPS8, NDRG1, RHOBTB3, CYFIP2, XPO1, ABCA1, SGSM3, KNTC1, TNPO1, RIN1, RAB11FIP5, RPH3A, ARHGEF16, RIMS4, AP1G1, IPO8, CYRIA, RAB11FIP4, DOCK3, RAP1A, RANBP2, GAPVD1, RINL, IPO9,
EXOC5, RAF1, ROCK1, FMNL2, WDR44, MLPH, RANBP10, YIPF1, CDC42EP1, BICD2, RAB11FIP1, RABGEF1, AP3M1, HACE1, RIMS1, DRC4, CIB1, UNC13D, EHBP1L1, DENND5B, PIH1D2, IPO11, MYRIP, IPO7, FMNL1,
DIAPH1, RAB11FIP2, NOXA1, RAPGEF6, RUSC2, SH3BP4, MAPKAP1, SYTL3, BICD1, SIKE1, DOCK1, PICALM, EXOC8, PKN3, RPTOR, MYO9B, ARHGAP44, YIPF2, CSE1L, RASGRP3, PEX5, PEX5L, WAS, RTKN, CHML,
GARRE1, RANBP17, CDC42EP2, PLEKHG2, RAB8A, RAB3GAP1, SRGAP1, CDC42SE1, WHAMM, RILPL2, GGA1, DENND5A, PRKCH

GO term: GTPase binding
Binding to a GTPase, any enzyme that catalyzes the hydrolysis of GTP.
Identifier: GO:0051020
Parent terms: is a enzyme binding
Child terms with annotated genes: small GTPase binding (189)
